# endosome transport via multivesicular body sorting pathway

Organism: Caenorhabditis elegans
Source: Gene Ontology annotations
Aspect: biological process
Evidence codes: IBA biological aspect of ancestor; IEA electronic annotation

The directed movement of substances from endosomes to lysosomes or vacuoles by a pathway in which molecules are sorted into multivesicular bodies, which then fuse with the target compartment.

Genes annotated directly (2):
- vps-28 (Vacuolar protein sorting-associated protein 28 homolog): involved in, IEA
- vps-36 (Vacuolar protein-sorting-associated protein 36): involved in, IEA

Genes annotated directly: involved in, IBA (4):
- did-2 (Charged multivesicular body protein 1b)
- vps-24 (Charged multivesicular body protein 3)
- C01A2.4 (Charged multivesicular body protein 2b)
- vps-2 (Charged multivesicular body protein 2a)

Further genes annotated to more specific terms (12):
- chmp-7 (CHMP7 winged helix domain-containing protein)
- ego-2 (BRO1 domain-containing protein)
- vps-20 (Charged multivesicular body protein 6)
- R12C12.5 (Charged multivesicular body protein 4b)
- vps-22 (Vacuolar-sorting protein SNF8)
- tsg-101 (Tumor susceptibility gene 101 protein)
- vps-25 (Vacuolar protein-sorting-associated protein 25)
- stam-1 (Signal transducing adapter molecule 1)
- vps-60 (Charged multivesicular body protein 5)
- sand-1 (Vacuolar fusion protein MON1 homolog)
- mvb-12 (Multivesicular body subunit 12A)
- vps-32.1 (Charged multivesicular body protein 4b)

Identifier: GO:0032509
Synonyms: endosome transport via MVB sorting pathway
Parent terms: is a endosomal transport; is a multivesicular body sorting pathway
Child terms with annotated genes: endosome to lysosome transport via multivesicular body sorting pathway (3); late endosome to vacuole transport via multivesicular body sorting pathway (11)
